GO term: beta-alanine transport
Species: Mus musculus
Database: Gene Ontology annotations
Description: The directed movement of beta-alanine, 3-aminopropanoic acid, into, out of or within a cell, or between cells, by means of some agent such as a transporter or pore.
Identifier: GO:0001762
Parent terms: is a neutral amino acid transport; is a carboxylic acid transport; is a nitrogen compound transport
Aspect: biological process
Evidence codes: IBA biological aspect of ancestor; IEA electronic annotation; ISO sequence orthology; ISS sequence or structural similarity

Genes annotated directly (3):
- Slc32a1 (solute carrier family 32 (GABA vesicular transporter), member 1): involved in, ISS; ISO; IEA
- Slc6a14 (solute carrier family 6 (neurotransmitter transporter), member 14): involved in, ISS; IBA; ISO
- Slc6a6 (solute carrier family 6 (neurotransmitter transporter, taurine), member 6): involved in, IEA
